# GSK137647A

Organism: Homo sapiens
Source: Probes & Drugs

Targets (4):
- FFAR4 (free fatty acid receptor 4): cellular pActivity 6.3
- GABRA3 (gamma-aminobutyric acid type A receptor subunit alpha3): biochemical pActivity 4.5
- GABRB3 (gamma-aminobutyric acid type A receptor subunit beta3): biochemical pActivity 4.5
- GABRG2 (gamma-aminobutyric acid type A receptor subunit gamma2): biochemical pActivity 4.5
